# Low cholesterol esterification rate

Organism: Homo sapiens
Source: Human Phenotype Ontology gene annotations

A reduction in the rate of cholesterol esterification.

Genes with this phenotype in their diseases (2):
- NPC1 (NPC intracellular cholesterol transporter 1): Niemann-Pick disease, type C1 (OMIM:257220, 13/13)
- NPC2 (NPC intracellular cholesterol transporter 2): Niemann-Pick disease, type C2 (OMIM:607625, 8/8)

Identifier: HP:0003349
Parent terms: is a Abnormal circulating enzyme concentration or activity
